Organism: Mus musculus (genes given as human orthologs)
Source: ChEA3, ENCODE ChIP-seq library
Content: genes bound by the factor in one ENCODE ChIP-seq experiment

Putative targets (1708):
AARS1, AATF, ABCA2, ABCC10, ABCC4, ABCG4, ABHD16A, ABHD2, ABI1, ABL2, ABRACL, ACD, ACOT2, ACOX1, ACSF2, ACSL1, ACSM5, ACTA2, ACVR1B, ACYP1, ADAMTS3, ADAMTSL5, ADCK5, ADGRE4P, ADH5,
ADNP, AFF1, AFF4, AFG2A, AFG2B, AGK, AGO2, AGO3, AGPAT5, AGTPBP1, AHCYL2, AIF1, AIFM1, AIFM2, AIP, AIRN, ALDH1L2, ALDH3A2, ALDH9A1, ALG1, ALKBH5, ALKBH7, ALMS1, ALPL, AMDHD1,
AMDHD2, AMER1, AMH, AMIGO1, ANAPC13, ANKRA2, ANKRD10, ANKRD12, ANKRD2, ANKRD28, ANKRD52, ANXA11, ANXA5, AP1G1, APBA3, APLP2, APOBR, APPL2, ARFGEF2, ARHGAP1, ARHGAP12, ARHGAP17, ARHGAP26, ARHGAP30, ARHGAP35,
ARHGAP39, ARHGAP45, ARHGEF4, ARHGEF9, ARID1B, ARL1, ARL14EPL, ARL2, ARL4A, ARL5B, ARL8A, ARMCX1, ARMCX3, ARSA, ART1, ART4, ART5, ASAH1, ASAP3, ASB1, ASIC4, ASNS, ASPSCR1, ASXL2, ATAT1,
ATF1, ATF3, ATF4, ATF7IP, ATG10, ATG13, ATG2B, ATG3, ATL1, ATL2, ATOSB, ATP11B, ATP2B1, ATP2C1, ATP5MC3, ATP5MK, ATP6AP2, ATP6V0A1, ATP6V0B, ATP6V0C, ATP6V0D1, ATP6V0E1, ATP6V1A, ATP6V1B2, ATP6V1C1,
ATP6V1E1, ATP6V1E2, ATP6V1G2, ATP6V1H, ATP7A, ATPAF2, ATRX, ATXN2, ATXN3, AURKA, AVPI1, AZIN1, B3GAT3, B3GNT6, B9D1, BABAM2, BACH1, BAG5, BAHCC1, BAP1, BATF2, BAX, BAZ1B, BBC3, BCAS2,
BCL2L11, BEX3, BEX4, BFAR, BHLHE40, BMI1, BMP2K, BNIP1, BNIP3, BPGM, BPTF, BRD2, BRD4, BRD7, BRPF1, BRPF3, BSG, BTAF1, BTBD7, BTBD9, BTNL10P, BZW1, C1QBP, C1QTNF6, C1RL,
CACUL1, CACYBP, CALM2, CALR, CALR3, CAMK1D, CAMK2G, CAMKK1, CANX, CAPG, CAPRIN2, CASC3, CATSPERD, CBARP, CBL, CBS, CBX6, CC2D1B, CCDC126, CCDC159, CCDC22, CCDC38, CCDC63, CCND2, CCND3,
CCNDBP1, CCNG2, CCNH, CCNO, CCNYL1, CCR7, CD151, CD164, CD226, CD24, CD320, CD74, CD81, CD99L2, CDA, CDC37L1, CDC42EP3, CDC42SE2, CDH15, CDH24, CDK20, CDK4, CDK5R1, CDK5RAP3, CDK7,
CDKN1B, CEBPB, CECR2, CENPO, CENPP, CEP120, CEP43, CEP44, CEP57, CEP63, CEP70, CEP95, CERS1, CERS2, CETN3, CFAP20, CFI, CHAC1, CHD1L, CHEK1, CHID1, CHKB, CHST11, CHTF8, CIB1,
CISD2, CITED2, CITED4, CKS2, CLCN2, CLCN3, CLCN6, CLCN7, CLEC10A, CLIC1, CLK3, CLK4, CLN3, CLOCK, CLPP, CLTC, CLYBL, CMAS, CMSS1, CMTM3, CMTM6, CNBD2, CNIH4, CNMD, CNNM2,
CNOT8, CNPPD1, CNPY2, CNPY3, COA7, COA8, COIL, COMMD3, COMMD7, COMMD8, COMTD1, COPE, COPRS, COQ5, COQ8A, COQ8B, CORO1B, COXFA4L2, CPEB2, CPNE3, CPOX, CPQ, CPT1A, CRAT, CRB1,
CRB3, CREBRF, CREG1, CRISP1, CRLF3, CRPPA, CRY2, CRYBA4, CRYZL1, CSE1L, CSF2, CSK, CST3, CST7, CSTB, CSTF1, CSTF2, CTDSP1, CTDSPL, CTH, CTNNA3, CTSA, CTSB, CTSD, CTSE,
CTSL, CTU2, CUEDC1, CUL5, CUTA, CWC27, CXCL5, CXCR3, CXXC1, CYB561, CYB5B, CYP2U1, CYRIB, DAP3, DAZAP1, DAZAP2, DBF4, DBP, DCAF11, DCAF4, DCAKD, DCLRE1C, DDN, DDT, DDX18,
DDX39A, DDX3X, DDX49, DDX5, DDX55, DEDD2, DEGS1, DENND1C, DENND6A, DEPDC1B, DGAT2, DHODH, DHPS, DHRS7, DHX16, DHX33, DHX40, DIABLO, DIP2B, DISP2, DLEU2, DLL4, DLX1, DNAAF1, DNAJB11,
DNAJC1, DNAJC13, DNAJC16, DNMT3B, DNPH1, DOCK4, DOHH, DOLK, DOP1B, DOT1L, DPH1, DPM2, DPY19L3, DQX1, DRC3, DRC7, DSN1, DTD1, DTNBP1, DTYMK, DUS3L, DUSP1, DUSP2, DUSP28, DUSP7,
DVL2, DYNLL1, DYNLT2B, DYRK1A, E2F1, E2F5, EAF1, EDA, EEA1, EEF1D, EEF2, EEF2K, EGLN2, EHF, EHMT2, EID1, EIF1, EIF1B, EIF2B5, EIF4A1, EIF4EBP1, EIF4EBP2, EIF4G1, EIF5A, EIF5A2,
EIF6, ELK1, ELOVL1, ELOVL3, ELOVL5, ELP2, EMC1, EMC10, EME1, EME2, EMILIN2, EML3, EML4, ENDOD1, ENO1, ENO2, ENPP5, ENTREP3, EPN1, EPN2, EPOR, EPS15L1, ERCC6L, ERF, ERGIC1,
ERH, ERLIN1, ERN1, ERV3-1, ETFBKMT, EXOSC7, EXT2, EXTL2, EZH1, EZR, F2, FAABTP, FAAH, FADS3, FAF1, FAHD1, FAM13B, FAM156A, FAM168B, FAM20B, FAM216A, FAM50A, FAM76B, FAM78A, FANCB,
FARS2, FASTKD3, FBF1, FBXL20, FBXO10, FBXO16, FBXO3, FBXO30, FBXO33, FBXO8, FCRL1, FDX2, FDXR, FEM1B, FKBP1A, FKBP4, FLCN, FLI1, FLII, FLOT1, FN3K, FNDC5, FNIP1, FOCAD, FOSB,
FOXN2, FOXO3, FOXRED2, FRMD6, FUBP3, FUT7, FYB1, GAA, GABBR1, GADD45A, GADD45B, GADD45G, GALK1, GALR3, GALT, GAMT, GAPDH, GARIN2, GARIN5A, GASK1B, GATA1, GBA2, GBP7, GCAT, GCH1,
GDF1, GDF3, GDF9, GDPD5, GDPGP1, GEMIN7, GET3, GET4, GGA2, GGN, GGNBP1, GGTA1P, GID4, GIGYF2, GIPR, GLA, GLO1, GLRX2, GLTPD2, GLYCTK, GLYR1, GMEB1, GMFB, GNA13, GNB1,
GNL1, GNL3, GNPTAB, GNPTG, GNS, GPKOW, GPN3, GPR146, GPR180, GPR34, GPT, GRM6, GRPEL2, GSE1, GSKIP, GSN, GSR, GSS, GSTM1, GTF2F1, GTF2H1, GTF2H5, GTF2IRD1, GTF2IRD2, GTPBP1,
GUCD1, GYPC, H2AZ1, HACD1, HACD3, HACL2, HAGH, HARBI1, HAT1, HAVCR2, HBP1, HCFC1R1, HCFC2, HDAC2, HDAC5, HDAC6, HDGF, HELQ, HES1, HEXA, HEY1, HGH1, HIC2, HID1, HIF1A,
HK2, HLF, HLX, HMG20B, HMGA1, HMGN2, HNMT, HNRNPH2, HNRNPK, HNRNPM, HOGA1, HOOK2, HPS3, HPS5, HRH2, HS1BP3, HSD17B11, HSDL1, HSF2, HSP90AB1, HSPA4, HSPBAP1, HSPH1, HYLS1, IBA57,
ICAM2, ICAM5, ID3, IDNK, IDUA, IER3, IFNAR1, IFRD2, IGF1R, IGF2R, IGFBP4, IL1R1, IL1R2, IL27RA, IL3RA, IL4, IL6ST, IL9R, ILF3, ILKAP, IMMT, IMPDH1, ING5, INO80, INSIG1,
IP6K1, IPO4, IRAK1BP1, IRGC, ISCA1, ITCH, ITGA4, ITM2A, ITPR3, ITPRID2, ITSN1, IZUMO4, JADE1, JADE2, JAGN1, JARID2, JMY, JPX, JTB, KANSL1L, KAT14, KAT2B, KAT5, KAT6A, KAT6B,
KBTBD2, KCNN4, KCTD20, KCTD5, KCTD6, KDM2A, KDM3B, KDM4B, KDM5C, KDSR, KHDRBS1, KHK, KIDINS220, KIF17, KIF21B, KIFC1, KLC4, KLF10, KLF11, KLF16, KLHDC3, KLHL2, KLHL42, KLHL8, KLRA1P,
KMT2C, KRTAP8-1, KYAT1, L3MBTL2, LACTB2, LAMA5, LAMC1, LAMP1, LAMTOR1, LAMTOR5, LAP3, LAPTM5, LARP1, LARP1B, LATS2, LBR, LCMT2, LCORL, LCP2, LCT, LDLRAP1, LEMD2, LEPROTL1, LGALS1, LGALS8,
LGR4, LIN54, LIPE, LIPT1, LMBR1L, LMBRD1, LONP1, LPCAT1, LPCAT4, LPIN2, LRIG2, LRP4, LRPPRC, LRRC1, LRRC10, LRRC10B, LRRC3, LRRC39, LRRC58, LRRC59, LRRC73, LRRN3, LSM14B, LSS, LST1,
LTB, LTBR, LY6G6F, LY96, LYRM4, LZTS2, MACROD1, MAFF, MAFK, MAGT1, MAN2B1, MANBAL, MAP1S, MAP2K3, MAP4K3, MAP4K5, MAP7, MAPK6, MAPK8, MAPKAPK3, MARCHF8, MARCHF9, MARCKSL1, MARF1, MARVELD3,
MAT2B, MATR3, MBLAC1, MBTD1, MBTPS2, MCCC1, MCCC2, MCOLN1, MCPH1, MCRIP2, ME2, MEA1, MED13L, MED17, MED4, MEF2A, MEIOB, MEMO1, MEPCE, METTL14, METTL21A, METTL27, METTL5, METTL6, MEX3D,
MFSD1, MGA, MGARP, MGAT1, MGRN1, MICAL3, MICALL1, MICOS10, MICU1, MIDN, MIEF2, MIEN1, MIIP, MIMS1, MIR145, MIR148A, MIR484, MIR499A, MIR5100, MLLT1, MLLT3, MLLT6, MLX, MMP11, MMP17,
MMP27, MMS19, MNT, MOB3A, MORF4L2, MOSPD1, MOSPD2, MOSPD3, MPHOSPH9, MPLKIP, MPP3, MPST, MPV17, MPZL2, MRPL2, MRPL23, MRPL27, MRPL28, MRPL36, MRPL54, MRPS18C, MRPS34, MRTFA, MRTO4, MSANTD2,
MSI2, MT1A, MT2A, MTARC2, MTHFR, MTMR12, MTMR14, MTMR3, MTRR, MTTP, MTX3, MX2, MXD3, MYCBP, MYL12A, MYLIP, MYO1C, MYO9A, N4BP3, NAA30, NAA40, NAA50, NAF1, NAGK, NAMPT,
NANP, NAPA, NARF, NAT10, NBN, NCKAP1, NCKAP5L, NDEL1, NDFIP1, NDRG1, NDST2, NDST3, NDUFA1, NDUFA7, NDUFAF4, NDUFV2, NEAT1, NEK2, NEK6, NELFB, NEU1, NEURL1B, NEURL2, NEURL3, NEUROG2,
NF1, NFAM1, NFATC3, NFE2L2, NFIX, NFKB2, NFKBIE, NFKBIL1, NFX1, NINJ1, NKAPL, NMD3, NME3, NME4, NMNAT3, NNT, NOC3L, NOCT, NOL8, NOP2, NOP53, NPTN, NR1D1, NR1D2, NR5A2,
NR6A1, NRBF2, NRM, NSF, NSMCE2, NSUN6, NT5C, NT5DC3, NTF4, NTMT1, NTN3, NTPCR, NUBP2, NUCLEOLIN, NUDT19, NUDT6, NUDT9, NUFIP1, NUMA1, NUP188, NUP205, NUP35, NUP50, NUP88, NUP98,
NUTF2, NXPE4, OBI1, OCRL, OGDHL, OGT, ORAI2, ORMDL3, OSBP2, OSBPL1A, OTUD6B, OTUD7B, OXSR1, P2RX4, PACS1, PADI3, PAK1IP1, PAK4, PAN3, PARD6A, PARD6B, PARL, PARP1, PARP4, PARP6,
PARVB, PATZ1, PBRM1, PBX2, PCBP1, PCDH20, PCED1A, PCYOX1L, PDCD11, PDCD2, PDCD4, PDCD6IP, PDE4A, PDE6A, PDHB, PDK1, PDP2, PDPR, PDSS1, PDXK, PEPD, PER1, PER2, PES1, PET117,
PEX13, PEX14, PEX6, PF4, PFKM, PFN1, PFN2, PGK1, PGM2L1, PHACTR3, PHB1, PHC1, PHC3, PHETA2, PHF7, PHGDH, PHLPP1, PHOSPHO1, PI16, PI4K2A, PIAS2, PIAS4, PICALM, PIEZO1, PIGQ,
PIGZ, PIK3IP1, PIK3R3, PIK3R5, PIM1, PIP4P1, PIP4P2, PIP5K1C, PITX3, PJA2, PKD2L2, PKM, PKN1, PKN2, PKP2, PLA2G10, PLA2G12A, PLA2G15, PLAT, PLD6, PLEC, PLEKHA4, PLEKHG3, PLGRKT, PLIN3,
PLPBP, PLPP1, PLSCR5, PMM1, POGLUT1, POGLUT3, POLA2, POLH, POLR2G, POLR2L, POLR3A, POLR3C, POU2F1, PPARA, PPARGC1B, PPIA, PPM1A, PPP1R14A, PPP1R14B, PPP1R15A, PPP1R18, PPP1R1B, PPP1R37, PPP1R3F, PPP1R9B,
PPP2R2A, PPP2R5C, PPT2, PRDM4, PRDM9, PRDX5, PRDX6, PRELID1, PRELID2, PRELID3A, PREP, PRG4, PRKCE, PRKD3, PRPF3, PRPSAP1, PRR3, PRRC2C, PRRG1, PRSS41, PRSS50, PRXL2A, PRXL2C, PSMB1, PSMB8,
PSME3, PTEN, PTGES3, PTMA, PTMS, PTOV1, PTP4A1, PTPA, PTPN2, PTPRCAP, PTPRS, PTPRU, PTPRVP, PTRHD1, PUS10, PUS7, QRICH1, QSER1, QSOX2, QTRT1, RAB20, RAB21, RAB22A, RAB24, RAB25,
RAB31, RAB34, RAB35, RAB3GAP2, RAB3IL1, RAB4A, RAB5A, RAB9A, RABEP1, RABEPK, RABGAP1L, RABGEF1, RAD50, RAD51AP1, RAD51B, RAD9A, RALB, RALBP1, RALGDS, RAMP1, RAP1GDS1, RAP2C, RARA, RASA2, RASAL1,
RASGRP4, RASIP1, RASSF3, RASSF5, RB1, RBBP4, RBBP6, RBCK1, RBKS, RBM11, RBM15B, RBM38, RBP2, RCAN3, RCBTB1, RCHY1, RCL1, RELB, REM2, RENBP, REST, RETREG2, REV1, RFC1, RFTN1,
RFX5, RGP1, RHEBL1, RHOA, RHOBTB2, RHOG, RHOQ, RHPN2, RIPK3, RIPOR3, RIPPLY1, RMI1, RMND5A, RMND5B, RNASEK, RNASEL, RNF115, RNF130, RNF138, RNF146, RNF166, RNF17, RNF185, RNF34, RNF40,
RNF41, RNFT2, RNMT, ROM1, RPA1, RPAIN, RPL10A, RPL14, RPL34, RPL35, RPL36, RPLP1, RPP21, RPS11, RPS20, RPS21, RPS26, RPS28, RPS6KA2, RPS6KA4, RRAGC, RRBP1, RRN3, RSAD1, RTF2,
RTN4, RTP4, RUFY1, RUSC2, S100A11, S100A6, SACK1G, SAE1, SAMD1, SAMHD1, SAMSN1, SAPCD1, SARS1, SBF2, SBNO1, SCAF11, SCAF8, SCAMP3, SCAND1, SCAP, SCD5, SCO2, SCPEP1, SDAD1, SDC3,
SEC14L2, SEC14L5, SEC24A, SEC62, SELENBP1, SELENOW, SELPLG, SEMA6B, SENP1, SENP3, SENP5, SENP8, SEPHS2, SEPTIN11, SEPTIN8, SERAC1, SERBP1, SERF2, SERTAD2, SETD1A, SETD6, SETX, SF3B4, SFMBT1, SFSWAP,
SGO1, SGPP1, SGSH, SGTA, SH3TC2, SHCBP1L, SHKBP1, SHMT1, SHROOM1, SIK1, SIK3, SIL1, SIRT1, SIVA1, SIX2, SLAMF9, SLC16A1, SLC16A13, SLC17A4, SLC17A5, SLC18A1, SLC18A2, SLC22A23, SLC22A3, SLC22A4,
SLC25A1, SLC25A14, SLC25A15, SLC25A23, SLC25A26, SLC25A33, SLC25A36, SLC25A37, SLC25A39, SLC25A4, SLC25A40, SLC25A46, SLC25A51, SLC26A11, SLC2A3, SLC2A6, SLC30A10, SLC30A5, SLC30A7, SLC34A3, SLC35A5, SLC35B4, SLC35F5, SLC35H1, SLC36A1,
SLC37A2, SLC37A3, SLC38A2, SLC38A6, SLC39A11, SLC39A6, SLC39A9, SLC41A1, SLC43A1, SLC49A4, SLC52A3, SLC61A1, SLC68A1, SLC6A9, SLC75A1, SLC7A1, SLC7A3, SLC7A5, SLC9A1, SLCO4C1, SLF2, SLMAP, SMAD5, SMAD7, SMAGP,
SMARCE1, SMCR8, SMG1, SMG6, SMIM14, SMIM8, SMYD3, SMYD4, SNAPC4, SNAPIN, SNN, SNORA70, SNRK, SNRNP35, SNTB2, SNX1, SNX2, SNX8, SNX9, SOAT1, SOCS2, SOCS5, SOD2, SORD, SOS1,
SPAST, SPCS3, SPG11, SPG21, SPHK1, SPI1, SPMAP2, SPNS2, SPNS3, SPOP, SPPL3, SPRED3, SPRY4, SPRYD3, SPSB2, SPSB3, SRD5A3, SREK1IP1, SRFBP1, SRR, ST3GAL5, ST6GALNAC3, ST7, ST8SIA4, STAM,
STARD4, STAT5B, STAT6, STC2, STK10, STK17B, STK40, STMN1, STUB1, STX18, STX1A, STX4, STX6, STYX, SUB1, SUGT1, SUMF1, SUMO1, SURF1, SURF2, SUV39H2, SV2A, SYAP1, SYCE2, SYDE2,
SYNJ1, SYNRG, SYPL1, SYT14, TADA1, TADA2A, TAF2, TAF4B, TAF6L, TAF8, TAPBP, TATDN2, TBC1D13, TBC1D15, TBC1D20, TBC1D22B, TBC1D24, TBC1D25, TBC1D5, TBCC, TBCCD1, TBCEL, TBK1, TBKBP1, TBL1X,
TBL1XR1, TBL2, TBL3, TCAM1P, TCEAL8, TCEAL9, TCF3, TCN2, TCOF1, TCP11L2, TCTA, TDRD5, TDRD9, TEF, TELO2, TEN1, TESK2, TESMIN, TEX10, TEX264, TFAP4, TFE3, TFEB, TFR2, TGIF1,
TGOLN2, THAP6, THOC6, THRA, THUMPD2, TIGD5, TIMM22, TIMM9, TIPARP, TLE1, TLE3, TLE4, TLE5, TLE6, TMC6, TMC8, TMED2, TMED8, TMEM100, TMEM123, TMEM126A, TMEM126B, TMEM134, TMEM147, TMEM185B,
TMEM192, TMEM205, TMEM217, TMEM25, TMEM33, TMEM38B, TMEM42, TMEM50B, TMEM82, TMEM86A, TMEM86B, TMEM95, TMEM97, TMOD3, TMPRSS9, TMUB1, TNF, TNFAIP3, TNFRSF10B, TNFRSF1A, TNIK, TNIP3, TNK2, TNKS, TNPO1,
TNPO2, TNRC6C, TOM1L2, TOMM20, TOMM6, TOP3A, TOPORS, TOR1AIP1, TOR1AIP2, TPI1, TPP1, TPP2, TRAF5, TRAPPC10, TRAPPC5, TRAPPC8, TREML2, TRERF1, TRIM25, TRIM26, TRIM3, TRIM32, TRIM44, TRIM65, TRIM8,
TRIOBP, TRMT10A, TRMT11, TRMT112, TRMT2B, TRMT5, TRNP1, TRPM7, TSC1, TSLIG1, TSN, TSPAN13, TSPAN4, TSPO2, TSPYL1, TSPYL2, TSPYL3, TSR3, TST, TTC17, TTC39A, TTC39B, TTLL1, TTLL4, TUG1,
TULP4, TWSG1, TXK, U2SURP, UAP1L1, UBALD1, UBAP2L, UBB, UBE2B, UBE2E3, UBE2G1, UBE2I, UBE2L6, UBE2Q1, UBE2Q2, UBE4B, UBN1, UBR5, UBTD1, UBTD2, UBXN11, UBXN4, UBXN6, UGCG, UNC13A,
UNC93B1, UNKL, UQCC2, UQCC5, UQCRQ, URGCP, URI1, USF1, USP12, USP28, USP31, USP33, USP36, USP4, USP49, USP53, USP6NL, USP9X, UTP14A, UTP15, UTP18, UTP23, UTP4, UVRAG, VAC14,
VAPA, VAPB, VARS1, VASH2, VAT1, VDAC2, VEGFA, VEGFB, VGF, VMA21, VPS11, VPS16, VPS26A, VPS26C, VPS33A, VPS37B, VPS8, VTI1B, WAPL, WDR26, WDR38, WDR4, WDR70, WDR81, WEE1,
WIPF2, WNK4, WSB1, WTAP, WWP2, XKR9, XPO1, XPO5, XPOT, XRCC3, YDJC, YEATS2, YPEL1, YPEL2, YPEL5, YRDC, YWHAQ, YY1, ZBED6, ZBTB11, ZBTB12, ZBTB21, ZBTB42, ZBTB7A, ZBTB7B,
ZBTB9, ZC2HC1C, ZC3H11A, ZC3H8, ZCWPW1, ZDHHC14, ZDHHC2, ZDHHC23, ZDHHC3, ZDHHC8, ZEB2, ZER1, ZFAND3, ZFAT, ZFP30, ZFP36L2, ZFP62, ZFP91, ZFR2, ZFYVE21, ZFYVE26, ZIC5, ZMYND19, ZNF292, ZNF394,
ZNHIT6, ZNRF2, ZNRF3, ZPBP, ZRANB2, ZRSR2, ZSWIM8, ZZZ3

Experiment (factor, cell type, genome): BHLHE40 MELCELLLINE MM9
